Gene list: phosphatidylcholine transporter activity
Species: Homo sapiens
Database: Harmonizome dataset GO Molecular Function Annotations 2025
Description: Enables the directed movement of phosphatidylcholine into, out of or within a cell, or between cells. Phosphatidylcholine refers to a class of glycerophospholipids in which the phosphatidyl group is esterified to the hydroxyl group of choline. (Gene Ontology, GO_0008525)
Link: http://amigo.geneontology.org/amigo/term/GO:0008525
Set type: molecular function
Association: gene-molecular function associations from curated gene annotations
Measurement: association by literature curation

Genes (19):
ABCA1, ABCA3, ABCA7, ABCB1, ABCB4, ABCG1, ATP10A, ATP10B, ATP8B1, ATP8B2, MTTP, PCTP, PITPNA, PITPNB, PITPNC1, PITPNM1, PITPNM2, PLTP, SYCP2
